Organism: Schizosaccharomyces pombe
Source: PomBase single-locus phenotype annotations

Genes whose perturbation gives this phenotype (1):
- top2 (DNA topoisomerase II): top2-191 (unknown, Not assayed or wild type, microscopy) PMID:9763441

Phenotype: abnormal meiotic chromosome condensation
A cellular process phenotype in which meiotic chromosome condensation is abnormal.
Identifier: FYPO:0004583
Synonyms: abnormal chromosome condensation during meiosis I
Parent terms: is a abnormal chromosome condensation
